# Nr3c2

Organism: Mus musculus
Source: miEAA, miRTarBase mature

microRNAs (2):
- mmu-miR-135a-5p
- mmu-miR-124-3p
